Disease: hereditary sensory and autonomic neuropathy type 7
Species: Homo sapiens
Database: GenCC gene-disease validity submissions
Identifier: MONDO:0014244

Genes (1):
- SCN11A (sodium voltage-gated channel alpha subunit 11): definitive (autosomal dominant, ClinGen) PMID:9671787 PMID:24036948; strong (autosomal dominant, Labcorp Genetics (formerly Invitae)) PMID:24036948 PMID:24776970; supportive (autosomal dominant, Orphanet) PMID:24036948; strong (autosomal dominant, PanelApp Australia) PMID:24036948 PMID:25118027; 1 more
